Organism: Arabidopsis thaliana
Source: Gene Ontology annotations
Aspect: biological process
Evidence codes: IDA direct assay

Genes annotated directly (1):
- LHT1 (lysine histidine transporter 1): involved in, IDA PMID:9390441

GO term: L-histidine import across plasma membrane
The directed movement of L-histidine from outside of a cell, across the plasma membrane and into the cytosol.
Identifier: GO:1903810
Synonyms: L-histidine import into cell
Parent terms: is a L-histidine transmembrane transport; is a amino acid import across plasma membrane
